Cell type: Dendritic cell, Skin
Species: Mus musculus
Database: CellMarker 2.0
Cell Ontology: CL:0000451
Papers: A Subset of Type I Conventional Dendritic Cells Controls Cutaneous Bacterial Infections through VEGFα-Mediated Recruitment of Neutrophils. Immunity 2019 (PMID 30926233) | The Molecular Anatomy of Mouse Skin during Hair Growth and Rest. Cell stem cell 2020 (PMID 32109378) | Single-cell RNA-Seq reveals the transcriptional landscape and heterogeneity of skin macrophages in Vsir -/- murine psoriasis. Theranostics 2020 (PMID 32929361) | The serine proteases dipeptidyl-peptidase 4 and urokinase are key molecules in human and mouse scar formation. Nature communications 2021 (PMID 34716325)
Tissue: Skin
Condition: normal

Marker genes (7):
- Ccl8 (C-C motif chemokine ligand 8): experiment (PMID 32929361)
- Cd1d1 (CD1d1 antigen): experiment (PMID 34716325)
- Cd209a (CD209a antigen): experiment (PMID 32109378)
- Cd209d (CD209d antigen): experiment (PMID 32929361)
- Cd74 (CD74 antigen (invariant polypeptide of major histocompatibility complex, class II antigen-associated)): experiment (PMID 32109378)
- Itgax (integrin alpha X): experiment (PMID 34716325)
- Zbtb46 (zinc finger and BTB domain containing 46): experiment (PMID 30926233)
